# regulation of the force of skeletal muscle contraction

Organism: Bos taurus
Source: Gene Ontology annotations
Aspect: biological process
Evidence codes: IBA biological aspect of ancestor; IEA electronic annotation

Any process that modulates the frequency, rate or extent of the force of skeletal muscle contraction. The force of skeletal muscle contraction is produced by acto-myosin interaction processes through the formation of cross bridges.

Genes annotated directly (3):
- ACTN3 (actinin alpha 3): involved in, IEA
- KBTBD13 (kelch repeat and BTB domain containing 13): involved in, IBA
- MYH7 (myosin heavy chain 7): involved in, IEA

Identifier: GO:0014728
Parent terms: is a regulation of skeletal muscle contraction by chemo-mechanical energy conversion
